Organism: Macaca mulatta
Source: Gene Ontology annotations
Aspect: biological process
Evidence codes: IEA electronic annotation

Genes annotated directly: involved in, IEA (4):
WEE2, TOP2A, RBM46, MARF1

Further genes annotated to more specific terms (12):
SKA1 MEIOC SKA2 NDC80 MEIOB HSF2BP ORC4 SPIRE1 DDB1 SKA3 SPIRE2 WASHC5

GO term: female meiotic nuclear division
A cell cycle process by which the cell nucleus divides as part of a meiotic cell cycle in the female germline.
Identifier: GO:0007143
Parent terms: is a meiotic nuclear division; part of female gamete generation
Child terms with annotated genes: spindle assembly involved in female meiosis (5); female meiosis I (4); polar body extrusion after meiotic divisions (4)
